# ZNF483 (zinc finger protein 483)

Organism: Homo sapiens
Source: ChEA3 tissue library, colon
Content: genes co-expressed with the factor in samples of this tissue

Co-expressed genes (300):
ADCY2, RP11-111M22.2, AP4S1, SEC14L6, MTO1, CORIN, ZNF382, PGBD4, ZNF713, TTC7B, TCEANC2, ZNF445, RILPL1, ZNF554, FAM228B, TSPAN10, ACBD7, PKD1L2, CLN5, MCF2L2, OLA1P3, ZNF891, KIN, SAG, KCNB1,
MYO15A, NEK5, OR7D2, SCD5, OPA3, RP11-455G16.1, SSTR2, ZNF562, ZNF431, ZDHHC15, ZSCAN30, CYB5R5, ZNF26, CSPG4P12, RPS6KA5, MORN3, PCDHA4, CRX, SLC35E3, WTIP, CCDC122, C1orf167, RAD51D, HNRNPA1P54, LRCH3,
RP11-307A17.2, RP11-58E21.1, ZNF667, CFAP251, ADGRD2, INTU, GLB1L3, KLRD1, NPFFR1, EYS, CCDC30, DENND2C, TOGARAM2, PTGR2, C2orf92, AGO3, CCDC144A, SEPTIN14, ASB3, ZNF568, ZNF426, MYLK3, FAM227A, CFAP74, ZNF527,
USP8, SCAND2P, FRRS1L, ZNF716, PDZD7, CACNA1A, ZNF37BP, DDX25, ZBTB8B, CCDC125, KIR3DX1, HTN1, ZKSCAN3, NANOG, NEGR1, SLC1A6, ABRAXAS1, ZNF383, RP5-1000K24.2, RP11-586D19.1, ZNF225, ZNF844, KIF6, PLEKHD1, ZFP14,
KCNG4, KCTD19, ADAM32, ATP6V0A2, SLC7A14, YWHAQP5, ZNF791, LIN28A, SHISA9, TCF23, TMEM116, CA5A, LCLAT1, C12orf60, TMEM192, ZNF557, KCNA7, AS3MT, CYP4F8, LDHAL6CP, ZNF788P, WDR31, MAGI2, MLANA, ZFP42,
SLC4A5, C2orf81, TRIM72, RNF115, DNAL1, GALR1, SRD5A1, KYNU, ADAMTS16, ZNF233, STRC, ZYG11A, FGF13, CNDP1, STK33, TMC2, CA5B, CACNG8, CCL16, ZNF793, NRDE2, KAT7, TEX9, RBM22P2, CFAP92,
SMAD2, CIMIP5, GPALPP1, EFCAB6, FOXL2NB, NOS2P3, WDPCP, ST8SIA5, XRCC2, MGAT4C, SLC36A2, ZBTB8A, FAM153CP, ZNF493, HTN3, AC016712.1, P2RX5-TAX1BP3, CHRNB4, AC008132.13, AC110926.4, SV2B, ATXN3, SLC36A3, ZNF506, ZNF8,
TCAF2, TCTN1, ZNF419, RP11-382D8.5, KIAA2012, ORC4, TMEM78, TMEM212, CYP1A2, RPAP2, ZNF670-ZNF695, FAM221A, DZANK1, NME7, CEP89, ADAMTSL3, TRIM73, GYG2P1, SLC25A16, CRPPA, FBXO48, CEACAM22P, CYSLTR1, ASB18, ARSG,
NFX1, LYRM7, SLC2A11, TRMT9B, ZNF850, ZNF826P, FTO, RP11-169L17.3, PLA2G2C, SFXN2, GPR137C, ZNF766, ZNF37A, METTL8, MPV17L, CTCFL, GPLD1, HELB, TNFRSF9, AL023806.1, CSMD3, TTC34, ZNF470, SZT2, FAM241A,
PIAS2, CEP126, CASP14, PCDHGA8, BSND, CNKSR3, ZNF626, MTRFR, SCRG1, CYP3A43, ZNF549, CPAMD8, EFCAB12, SLC16A10, RP11-453N18.1, FBXO15, NOS1, ZNF674, CFAP221, MIPOL1, PCDHA9, ABCA9, POU5F2, LYRM4, CFAP69,
TMEM213, AP002962.1, USP49, PUS7L, SLC19A4P, RP11-74M13.4, ZNF774, OPRM1, TAF8, C2CD3, MORC4, PPP5D1P, ZNF843, ERVW-1, DRC8, UNC13C, ZC3H11D, PARP15, ETFBKMT, AP006285.1, AP006285.2, CFAP107, ARHGAP22, ZNF19, NWD1,
SPATA6L, ZNF99, L2HGDH, ZNF101, POLN, METTL21A, GVQW1, RHD, TERB1, TCTN2, SLC4A8, ICA1L, RP11-386I23.1, SPTLC3, FRK, ACKR2, KIAA1328, ASPA, MOBP, CATSPERG, GTF2IP7, PSPN, UNC80, CYP17A1, PCDH15
